microRNA set: GO0010107 potassium ion import
Species: Mus musculus
Database: miEAA, miRWalk GO mature

microRNAs (10):
- mmu-miR-19b-3p
- mmu-miR-223-3p
- mmu-miR-190a-5p
- mmu-miR-149-5p
- mmu-let-7b-5p
- mmu-miR-136-5p
- mmu-miR-205-5p
- mmu-miR-181a-5p
- mmu-miR-15a-5p
- mmu-miR-425-5p
